# gap junction hemi-channel activity

Organism: Drosophila melanogaster
Source: Gene Ontology annotations
Aspect: molecular function
Evidence codes: NAS non-traceable author statement

A wide pore channel activity that enables the transport of a solute across a membrane via a gap junction hemi-channel. Two gap junction hemi-channels coupled together form a complete gap junction.

Genes annotated directly (1):
- zpg (zero population growth): enables, NAS PMID:11973283

Identifier: GO:0055077
Synonyms: connexon channel activity
Parent terms: is a wide pore channel activity; part of gap junction channel activity
